Organism: Arabidopsis thaliana
Source: miEAA, miRBase Seed family mature

microRNAs (1):
- ath-miR5021

microRNA set: GAGAAGA
